# mir-883

Organism: Mus musculus
Source: miEAA, miRBase Family precursor

microRNAs (2):
mmu-mir-883a, mmu-mir-883b
